ICC106
Homo sapiens, Harmonizome dataset DepMap CRISPR Gene Dependency

Intrahepatic Cholangiocarcinoma cell line (Cancer Dependency Map)

Link: https://depmap.org/portal/cell_line/ACH-001835
Set type: cell line
Association: gene-cell line associations by sensitivity of cell line to gene knockdown
Measurement: relative cell proliferation

Genes (354):
TIA1, HNRNPUL1, MMADHC, LUC7L, SLC12A7, LRRC20, BICC1, ERP44, NOTCH2, ZCCHC17, CD53, LLGL2, OR2AE1, ANXA7, KIDINS220, ZFYVE9, ERICH5, CHGB, MICALL1, ZNF24, TSC22D3, CLIC6, CRYGA, ATF5, UBE2D1,
WWC1, GPR55, SPDYE4, CFAP144, OR52E2, KIF27, EFCAB14, CDHR1, FGFR2, CDV3, C1QTNF6, JHY, ZNF488, AGAP1, DLL3, LTA, CALM2, BAIAP2L1, USP54, ZFP92, FEM1A, SACK1B, CCDC97, IMPDH1, GTF2I,
CD5, ST7L, CNKSR2, ANTXRL, XPR1, AAK1, AAAS, GPC2, ARHGEF40, KHSRP, ANAPC16, PEBP1, TNF, PROKR1, NCOA5, TMED9, BAG6, OR11H6, RETSAT, NF2, RFFL, GNG3, GUCA2A, SMYD5, CCL17,
HIPK1, NCDN, OR6S1, NEXMIF, NFIB, GJA9, AGO3, POU5F1, DYDC2, RND1, PDE11A, GNLY, ASB13, FCAMR, TIMP2, KRT18, SPTBN1, HEMGN, CDK3, CENPQ, HS3ST5, MGME1, PMEPA1, CENPU, INO80D,
TMEM174, DUSP10, SLC30A5, PPM1F, CFAP57, HES6, MMACHC, PARP1, TRIP6, KRT10, DIO1, UIMC1, ASPHD1, NUP37, SCN5A, SFTPA1, CYP4F12, TTC7A, ZNF674, VPS4B, RHBDL2, WBP1L, HTR3A, DNALI1, SPG21,
TMEM209, ZNF771, OR51S1, DEFB124, GRK2, ILKAP, OR5K3, PRXL2A, AJUBA, ZNF33B, DAZAP1, ATP7A, SFTPD, GRB14, RBP3, SCGB2A2, NUDT13, HNF1B, CRYGC, PLAGL2, PID1, PMEL, ARR3, MGRN1, CBLN3,
FADD, SRI, COX8A, SPINT2, KSR2, IMPG1, MYO1B, SLC25A48, ZFHX2, DHX29, ZNF638, PCYOX1, JCAD, SNX11, CYP3A4, PRR30, C16orf54, UNC119, APEX2, RCBTB2, MSH2, CCNA1, KIFC3, S100A11, FAM204A,
CRYGB, NUP188, C19orf25, PROX1, SVIL, CAMKK2, FRS2, EFHD1, LRIF1, PCBD1, CFAP126, LUC7L2, HTN3, HACL2, IRF2BP2, KRTAP13-3, MFSD2A, NFKBIB, GFRA3, METAP1D, ELN, CENPO, MANEAL, ZCCHC2, FUBP1,
DYDC1, THRAP3, PPCS, TFG, ARL2BP, CALCRL, NUP210, SYT16, PCDHGA2, PTPN20, YIF1B, MEIS3, FLVCR1, PDCL2, ESRP1, MAP7D1, MYOZ1, C2orf66, CEBPB, IL17RE, CMSS1, B3GNT4, OR6B3, SOX9, CATSPERT,
MTA2, ODAD1, RRM2B, ADISSP, TNNT2, SRGN, JPT1, MYO1H, JAZF1, CRYM, CREM, TRIM7, CCL26, KCTD9, ARHGAP19, FAM120AOS, KRABD5, LRIG2, CAPZA1, OTOA, TTC36, ATXN2L, SLC35G3, KPNA1, FABP1,
OR7D2, TRIM22, DOK1, MISP, GAREM1, FAM171A2, POTEC, SUMO1, FAM120A, SLC29A3, CPQ, OR11H4, RNF103, TRIM17, CEP57L1, SOCS5, ZBTB22, TACR1, KRT36, IPMK, CEP43, C1orf216, RGS20, PTGES3, KIAA1671,
ASS1, ANKRD53, YWHAH, LYPLA2, CENPP, TRPV2, SLC22A14, SLF1, TCAIM, CYP4B1, CACYBP, SH3BP1, H2AC1, TMOD1, OR4S1, ZNF280B, REPS1, LRRC18, PRR14L, TEDC1, C11orf68, MAGEB3, FAM110A, DCAF15, COL13A1,
BTBD18, RNF14, TET3, CCNB1IP1, PPY, ARHGAP32, C1orf50, TMEM179B, NME6, TFE3, OCM2, TRIM42, TM9SF1, TMPRSS11E, LRRC75B, CXCL5, CIMIP5, TSPAN15, RNASEH2A, MDC1, BAD, KCTD19, IQCJ, KAZN, LRCH4,
TBATA, CATSPERD, KCTD13, MTUS2, FAM117A, DSCC1, ADAMTS14, CACNA1S, ZSWIM5, CHRNB4, PSENEN, RDH8, FABP6, DKKL1, OR4C6, DIXDC1, ATXN1L, NIPAL4, GPR137, TPRA1, FKBP8, DNAJB12, PHYHD1, TLK1, NUTM2A,
INS, OR5AU1, LGALS4, TRIM10
